Disease: catecholaminergic polymorphic ventricular tachycardia
Species: Xenopus tropicalis
Database: Alliance of Genome Resources disease annotations
Description: A heart conduction disease characterized by adrenergically induced ventricular tachycardia manifesting as syncope and sudden death during exercise, stress or catecholamine infusion without the presence of structural cardiac abnormalities.
Identifier: DOID:0060674
Synonyms: bidirectional tachycardia induced by catecholamines; catecholamine-induced polymorphic ventricular tachycardia
Parent terms: is a monogenic disease; is a heart conduction disease; is a Ventricular Tachycardia
Child terms with annotated genes: catecholaminergic polymorphic ventricular tachycardia 2 (1); catecholaminergic polymorphic ventricular tachycardia 3 (1); catecholaminergic polymorphic ventricular tachycardia 4 (2); catecholaminergic polymorphic ventricular tachycardia 5 (1); long QT syndrome 16 (2)
Evidence codes: IEA electronic annotation

Associated genes (2):
- fkbp1b (FKBP prolyl isomerase 1B): implicated via orthology, IEA based on Fkbp1b (Mmu)
- trdn (triadin): implicated via orthology, IEA based on TRDN (Hsa)

Further genes annotated to more specific terms (4):
casq2, calm1, tecrl2, calm2
